BTN2A1
Homo sapiens, Harmonizome dataset Pathway Commons Protein-Protein Interactions

butyrophilin, subfamily 2, member A1. This gene encodes a member of the immunoglobulin superfamily. The gene is located in a cluster of butyrophilin-like genes in the juxta-telomeric region of the major histocompatibility complex on chromosome 6. A pseudogene of this gene has been identified in this cluster. The encoded protein is an integral plasma membrane protein involved in lipid, fatty-acid, and sterol metabolism. Alterations in this gene may be associated with several disease states including metabolic syndrome. Multiple alternatively spliced transcript variants encoding different isoforms have been found for this gene. [provided by RefSeq, Jul 2013] (NCBI Entrez Gene Database, 11120)

Link: http://www.ncbi.nlm.nih.gov/gene/11120
Set type: interacting protein
Association: protein-protein associations from low-throughput or high-throughput protein-protein interaction data
Measurement: association by data aggregation

Genes (105):
- A2M (alpha-2-macroglobulin)
- ACP2 (acid phosphatase 2, lysosomal)
- ADGRE5 (adhesion G protein-coupled receptor E5)
- ADNP (activity dependent neuroprotector homeobox)
- APMAP (adipocyte plasma membrane associated protein)
- ASAH1 (N-acylsphingosine amidohydrolase 1)
- ATP1B3 (ATPase Na+/K+ transporting subunit beta 3)
- ATP6AP1 (ATPase H+ transporting accessory protein 1)
- BSG (basigin (Ok blood group))
- BTD (biotinidase)
- CD109 (CD109 molecule)
- CD276 (CD276 molecule)
- CD36 (CD36 molecule (CD36 blood group))
- CD44 (CD44 molecule (IN blood group))
- CLN5 (CLN5 lysosomal BMP synthase)
- CLPTM1 (CLPTM1 regulator of GABA type A receptor forward trafficking)
- CLU (clusterin)
- COL5A1 (collagen type V alpha 1 chain)
- COLGALT1 (collagen beta(1-O)galactosyltransferase 1)
- CRTAP (cartilage associated protein)
- CTSD (cathepsin D)
- DNASE2 (deoxyribonuclease 2, lysosomal)
- DPP7 (dipeptidyl peptidase 7)
- DSG1 (desmoglein 1)
- ECE1 (endothelin converting enzyme 1)
- EMC1 (ER membrane protein complex subunit 1)
- ERO1A (endoplasmic reticulum oxidoreductase 1 alpha)
- EYS (EGF-like photoreceptor maintenance factor)
- FBN1 (fibrillin 1)
- FKBP10 (FKBP prolyl isomerase 10)
- FKBP9 (FKBP prolyl isomerase 9)
- FOLR1 (folate receptor alpha)
- GAA (alpha glucosidase)
- GBA1 (glucosylceramidase beta 1)
- GLMP (glycosylated lysosomal membrane protein)
- GNS (glucosamine (N-acetyl)-6-sulfatase)
- GUSB (glucuronidase beta)
- HEXA (hexosaminidase subunit alpha)
- HNF1A (HNF1 homeobox A)
- HNF4A (hepatocyte nuclear factor 4 alpha)
- HSPA13 (heat shock protein family A (Hsp70) member 13)
- HYOU1 (hypoxia up-regulated 1)
- IGF2R (insulin like growth factor 2 receptor)
- ITGA3 (integrin subunit alpha 3)
- ITGA5 (integrin subunit alpha 5)
- ITGAV (integrin subunit alpha V)
- ITGB1 (integrin subunit beta 1)
- L1CAM (L1 cell adhesion molecule)
- LAMA5 (laminin subunit alpha 5)
- LAMC1 (laminin subunit gamma 1)
- LAMP1 (lysosome associated membrane protein 1)
- LAMP2 (lysosome associated membrane protein 2)
- LGALS3BP (galectin 3 binding protein)
- LNPEP (leucyl and cystinyl aminopeptidase)
- M6PR (mannose-6-phosphate receptor, cation dependent)
- MAN2B1 (mannosidase alpha class 2B member 1)
- MARCKS (myristoylated alanine rich protein kinase C substrate)
- MAX (MYC associated transcriptional regulator X)
- MYC (MYC proto-oncogene, bHLH transcription factor)
- NCEH1 (neutral cholesterol ester hydrolase 1)
- NCSTN (nicastrin)
- NOMO1 (NODAL modulator 1)
- NPC1 (NPC intracellular cholesterol transporter 1)
- NUP210 (nucleoporin 210)
- P3H1 (prolyl 3-hydroxylase 1)
- P4HA1 (prolyl 4-hydroxylase subunit alpha 1)
- P4HTM (prolyl 4-hydroxylase, transmembrane)
- PCYOX1 (prenylcysteine oxidase 1)
- PIGR (polymeric immunoglobulin receptor)
- PIGS (phosphatidylinositol glycan anchor biosynthesis class S)
- PIGT (phosphatidylinositol glycan anchor biosynthesis class T)
- PLA2G15 (phospholipase A2 group XV)
- PLOD1 (procollagen-lysine,2-oxoglutarate 5-dioxygenase 1)
- PLOD2 (procollagen-lysine,2-oxoglutarate 5-dioxygenase 2)
- PLOD3 (procollagen-lysine,2-oxoglutarate 5-dioxygenase 3)
- PLXNB2 (plexin B2)
- PODXL2 (podocalyxin like 2)
- POFUT4 (protein O-fucosyltransferase 4)
- PPT1 (palmitoyl-protein thioesterase 1)
- PSAP (prosaposin)
- SCARB1 (scavenger receptor class B member 1)
- SCARB2 (scavenger receptor class B member 2)
- SEL1L (SEL1L adaptor subunit of SYVN1 ubiquitin ligase)
- SERPINA1 (serpin family A member 1)
- SETD3 (SET domain containing 3, actin N3(tau)-histidine methyltransferase)
- SGSH (N-sulfoglucosamine sulfohydrolase)
- SIAE (sialic acid acetylesterase)
- SLC3A2 (solute carrier family 3 member 2)
- SSR1 (signal sequence receptor subunit 1)
- STOM (stomatin)
- STT3A (STT3 oligosaccharyltransferase complex catalytic subunit A)
- STT3B (STT3 oligosaccharyltransferase complex catalytic subunit B)
- SUMF1 (sulfatase modifying factor 1)
- SUN2 (Sad1 and UNC84 domain containing 2)
- TFRC (transferrin receptor)
- TMX3 (thioredoxin related transmembrane protein 3)
- TPBG (trophoblast glycoprotein)
- TPP1 (tripeptidyl peptidase 1)
- TREML2 (triggering receptor expressed on myeloid cells like 2)
- TSPEAR (thrombospondin type laminin G domain and EAR repeats)
- TUBB (tubulin beta class I)
- TUBB4A (tubulin beta 4A class IVa)
- TXNDC15 (thioredoxin domain containing 15)
- UBC (ubiquitin C)
- VPS37C (VPS37C subunit of ESCRT-I)
